Transcription factor: RFX2 (regulatory factor X2)
Species: Homo sapiens
Database: TransmiR v3, ChIP-seq

Level 1: binding at a predicted promoter (5):
- hsa-mir-12136
- hsa-mir-23a
- hsa-mir-24-2
- hsa-mir-27a
- hsa-mir-3652

Level 2: binding at a promoter supported by high-throughput data (1):
- hsa-mir-4485
